PMC8987207-DataSheet 1.xls-Immgen Fig 1F-ISP DP UP
Homo sapiens, Enrichr library Rummagene signatures

Study: PMC8987207
Set type: gene sets mined from supplementary tables of open-access papers
Resource: https://rummagene.com/

Labelled up (144):
ABCA1 ABCG1 ABTB1 ACTN1 ANKRD6 ARHGAP4 ARHGAP45 BCAT2 BCL2L1 BCL6 BMAL1 BTG1 BTG2 CCM2 CCR9 CD2 CD247 CD5 CD52 CD53 CERK CHST10 CKB CLK3 CSNK1E
DENND2D DGKA DGKZ DHRS3 DNAI4 DOP1B DUSP6 DZIP1 EGR1 EGR2 EIF4E3 ELK3 EPSTI1 ETS2 EXTL1 F13A1 FBXL12 FOXJ2 FURIN GABBR1 GALNT4 GIMAP1 GIMAP6 GPR162 GPSM3
GRAMD1A GRAMD2B GRN GSN GTF2H4 HBP1 HSD11B1 IGFBP4 IL21R ITGB2 ITK ITPKB ITPR1 KCNH2 KLC3 KLF13 KLF3 KLF7 LDHB LRIG1 LSP1 LTB MFHAS1 MIDN MTSS1
MXD4 MYLIP NDST4 NEDD9 NFE2 NFKBIA NNT NR4A1 NSG2 P2RX1 PATJ PCMTD2 PDLIM2 PGGHG PIP5K1B PLAUR PLD3 PLEKHF1 PLEKHG2 PNRC1 POC1B-GALNT4 PRKCQ PRRT1 PSTPIP1 PTK2B
PTPN14 PTPRE PVR RAB6B RAG1 RAG2 RASGRP1 RB1CC1 RGS14 RNF167 S100A10 S100A11 SCAND1 SELENOP SEMA7A SLAMF1 SLBP SLC12A6 SLC37A2 SP100 SPSB1 ST6GAL1 STX6 TBX6 TBXA2R
TIPARP TMEM71 TMSB10 TMSB4X TPTEP2-CSNK1E TRIM8 TSPAN32 TXNIP UBE2D1 VAMP1 VAMP2 WSB2 YPEL3 YPEL5 ZDHHC14 ZDHHC20 ZFP36 ZNRF1 ZYX
